# cellular response to norepinephrine stimulus

Organism: Rattus norvegicus
Source: Gene Ontology annotations
Aspect: biological process
Evidence codes: HEP high-throughput expression pattern; IDA direct assay; IEA electronic annotation; IEP expression pattern; IMP mutant phenotype; ISO sequence orthology

Any process that results in a change in state or activity of a cell (in terms of movement, secretion, enzyme production, gene expression, etc.) as a result of a norepinephrine stimulus. Norepinephrine is a catecholamine that has the formula C8H11NO3; it acts as a hormone, and as a neurotransmitter in most of the sympathetic nervous system.

Genes annotated directly (9):
- Il1rn (interleukin 1 receptor antagonist): involved in, IEP PMID:19818755
- Crot (carnitine O-octanoyltransferase): involved in, HEP PMID:14618266
- Aplp1 (amyloid beta precursor like protein 1): involved in, IEA; ISO
- App (amyloid beta precursor protein): involved in, IMP PMID:9144253
- Ccn1 (cellular communication network factor 1): involved in, IEP PMID:15117851
- Prkd1 (protein kinase D1): involved in, IDA PMID:15652511
- Mir106a (microRNA 106a): involved in, IDA (occurs in cardiac muscle cell) PMID:26265044
- Mir17 (microRNA 17): involved in, IDA (occurs in cardiac muscle cell) PMID:26265044
- Bdnf (brain-derived neurotrophic factor): involved in, IEP PMID:16292510

Identifier: GO:0071874
Synonyms: cellular response to noradrenaline stimulus
Parent terms: is a cellular response to catecholamine stimulus; is a response to norepinephrine
